# PMC9528985-supp Gr.276591.122 Supplemental Table S5.xlsx-Ehmt1 Down-Hgnc Symbol

Organism: Homo sapiens
Source: Enrichr library Rummagene signatures
Set type: gene sets mined from supplementary tables of open-access papers
Resource: https://rummagene.com/

Labelled down (939):
MRPL37, CREB3L1, RAB3D, SLX4IP, ATF5, GABRA4, WIPI1, MANBA, ACSL5, ZFAND5, SARS1, PCDHB3, POLR3A, SIRT5, ZNF395, STC2, NFU1, ABCE1, FGFR3, MRPS18B, SYT12, FBXO2, PKNOX2, ATP5MC1, CNIH1,
BCKDHB, NRIP2, FAIM2, NFKBIZ, CCN3, ANXA11, BACE1, COX6B2, RAB6C, TMEM231, GATC, SMAD5, DIO2, TEC, EPOP, GPHN, PTPRM, MLH3, HAP1, SLC35B1, ATPAF1, RLN1, ABTB3, TSLIG3C, DUSP14,
FOXK1, CCKBR, KRT222, PDYN, COA8, INPP5J, CDKL3, EFEMP1, CDK5RAP1, NPR2, ALKAL2, ERLEC1, EIF3C, SLC7A3, FOS, PTPN4, GNG13, PDCD6, RNF11, MANSC1, TSC22D3, CHCHD10, VEGFB, NRAS, ARSB,
PRXL2B, ZCCHC17, CUL2, AKNA, TAF4B, PLCB3, MMD2, SORCS3, PPP6R2, LIMS1, AGPAT5, STAB1, SLC36A4, RETREG1, SORT1, PAQR9, GLA, AVPI1, ERGIC1, TM2D1, DOCK1, CLIP4, CALB1, SEH1L, EDARADD,
ASTN2, KLF15, XRCC5, PIP4P2, RABL3, TMEM43, CPEB1, BCAT1, WDR47, SRPRB, GLB1, ZDHHC13, ASIC2, JUNB, RGS20, SETD7, NDUFAB1, TRIL, LACTB2, DESI1, ADI1, RASAL1, NIP7, ABCD2, SST,
SERPINF1, PTPRF, CYB5R2, DSEL, LMX1B, GMPR2, DCUN1D1, B2M, PTTG3P, GRIP1, OXSR1, PRDX5, AK4P3, CAMKK2, FAM174B, VARS1, VEGFD, RNF187, TGFB3, RRM2B, PRDX3, EGR4, APOE, NUDT5, RCN3,
EHD3, COCH, EXTL1, TPD52, UNKL, DCLK3, LRRC55, SLC3A2, RSPH3, SLC6A1, LGALS8, CNOT6, CRELD1, GDF15, DCAF12L1, ARL8B, ZBED3, MGRN1, GSTM5, GPM6A, ITGA3, TXNDC12, DCXR, NMT2, SENP2,
GLRB, CACNG3, SLC16A1, TTLL7, DCN, MRPL30, CEND1, LYNX1-SLURP2, APOO, F3, HFE, WBP4, KCNAB1, BABAM2, BAALC, KCNG2, ARPC1A, HHIP, GASK1B, GSTP1, GABRA5, SSU72, AFF1, TMEM167A, SPRING1,
PDZD11, CD59, PTTG2, CAMK2G, NSDHL, ENTPD2, DDR2, AVIL, KLHL42, SPRY4, ALG1L2, ADAM23, ZNF136, DIS3L2, SMAP2, IST1, QRSL1, COMMD1, CCT7, JOSD1, TIMP4, NIPA2, FAM219B, PSMA5, MOSPD1,
TNFRSF21, KCNAB2, ZDHHC12, NFE2L1, KLHL5, CYB5R1, TMEM65, JAGN1, PDCD4, GFRA2, RXYLT1, RCC2, PTER, DUSP6, CORT, PPP2CB, ENPP2, BABAM1, NEK1, CPLX3, EPHA3, GRM7, GEM, ITGBL1, PKP4,
PROM1, LARGE1, LMAN2L, MASP1, SLC30A2, VPS13A, RAMP1, SHMT2, EIF4E2, PSPH, COL6A2, ABCF2, EIF2A, XPOT, HPS3, AGA, BYSL, BLOC1S2, FBLN5, CAMK2A, MTFP1, RGL1, ARC, ISOC2, EIF2AK3,
PEX26, APMAP, MIB1, MYO1B, PPP1R3G, CCBE1, OTOF, PTTG1, EIF5A2, LSM12, ACHE, RRS1, TSEN15, TGFB1I1, NUDT4, KPNA4, COG1, SH3PXD2A, SLC52A1, GSTM1, TMEM150C, RABGGTB, EIF4EBP1, SKIC8, SH3KBP1,
LMO1, RHBDL1, S100A16, SHISA6, NOC2L, ARMC5, B3GALT5, NEK6, DBP, HSD11B1, IGFBP5, HS6ST1, IGFBP4, PIEZO2, TCF24, ACAD11, MAGEL2, SCRG1, LBHD1, AARS1, RFC1, RBM11, MRPS6, SORD, GYG1,
IYD, STK40, EIF3CL, MT3, CDK14, ATP1B2, EMB, ARL4D, ELOVL4, MINDY1, CEP162, KASH5, IDNK, CLCN5, RPF1, THYN1, MICOS10-NBL1, PIP5K1B, IDUA, DGKK, TIMCC, MLF2, CNDP2, FCGRT, ACOT1,
DNAJA3, YWHAQ, SEPTIN8, AEBP2, MOB1B, MAN2B1, EIF2S2, ERGIC2, RPS26, OSBP, CRHBP, BDNF, RASGEF1B, METTL9, EPB41L3, SRP68, CPNE7, INPP4B, OTUB2, PLAAT3, NR4A1, CYBRD1, CHRM1, HADH, PPP3CA,
UST, SGSH, ALDH18A1, SLIT3, METAP1, GRP, FYRD1, DNAJC10, TRAM1, TXNIP, COX14, ANKRD55, STX4, LUZP1, EGR1, LNX1, HSPB8, ZNF333, PPID, EMC7, DHRS1, RGCC, MFSD6, SLC35D1, ALDOC,
ACBD6, GDF10, DRC9, GNG5B, CPNE6, FGD5, HEBP1, EMC9, OSGIN1, DCAF12L2, PMPCA, GPX4, EFR3A, PPP2CA, CBLN4, CHAC1, IFTAP, MAPK1IP1L, DUSP19, SOS1, MRRF, CYLD, COPS5, IDH3A, DPYD,
ATP5MJ, CD36, CTSA, THOC7, SKIC3, RAD9A, GFAP, HSPA9, AK5, ANKRD13C, SERTM1, MARS1, TOMM40, NARS1, UGCG, RPS26P11, LYPD6B, SMARCD2, RCBTB2, USP25, TFDP3, PRPF4, MAPK3, SPRN, RHOQ,
RDH10, SMAD3, RPH3A, NTRK1, SLC12A4, PDPN, LRRC24, GARS1, RPUSD3, CAMK1G, DRC3, PPFIA2, ALDH6A1, PLP2, ADRA2C, HTR2C, HCRTR1, CACNA1G, RAB6D, ACADM, AHCYL2, CD44, ZFYVE9, SDCCAG8, ATF4,
TMEM101, CASS4, USO1, WHRN, ATG3, SYP, RBFOX1, PCNP, KCTD12, NKD1, PREPL, FGF14, CPNE8, HMOX1, CAMTA1, TAF15, VXN, CCK, TJP3, INSYN1, MAGI3, CRADD, DCTD, CTPS1, FDFT1,
PIK3CB, USP10, FRMPD4, FXR1, SLC33A2, CAMKK1, ITGA7, CYRIB, NME2P1, ABCA8, TDP2, CADPS, GRM3, SHARPIN, PCDHB6, PLK3, EGR2, GPAM, SMDT1, SV2A, SLIT2, NBEAL2, EXOSC5, CRLS1, PCK2,
ABCF2-H2BK1, SLC25A33, PDE5A, SIAH2, COPS7A, TOMM22, ATG4B, DAZAP2, HEPACAM, REEP4, TOMM70, NDUFA6, AGL, CAB39L, ATRNL1, SLC1A5, FIBCD1, GADD45G, RILPL2, ECH1, ARHGDIA, GABRD, TTC7B, LIN7C, MAL2,
HACL1, RASGRP4, ARL15, PPP2R5A, PHF10, COL26A1, APPBP2, ANGPTL6, IAH1, RBP4, GNPTAB, BRINP2, SPOUT1, NIPSNAP3B, DGKG, MAP2K1, ASS1, SLC25A27, FICD, UEVLD, EFCC1, MARCHF8, AFMID, TSPAN33, CAMTA2,
GTF3C6, CEP63, PPA2, HIGD2A, TMEM129, GNG5, AARD, ARAP3, B3GNT5, PDGFB, NBL1, MRPL17, NCEH1, NELL1, RTN4IP1, SERPINH1, LAYN, PRPF18, MAP6D1, JAK2, PPP1R15A, PPP3CC, ADCY5, BSCL2, TARS1,
KCNJ9, AK4, CABP1, SAV1, SPRED3, VGF, ZDHHC15, DHRS7, NIPSNAP3A, CALCRL, ENTREP1, SIRAL2, ZBTB18, NIBAN1, GABRB1, RFX5, RANBP9, P2RX3, WWOX, HIGD2B, AOPEP, PRRG2, NMT1, DNAJC14, LRRN3,
KCNAB3, MPI, REEP5, UBA3, GHITM, DNAJC3, KCNIP1, LYNX1, SLC41A1, CORO2B, RIDA, VSTM2A, ALAD, BIRC8, SARAF, GPR12, MICAL2, ISOC1, SLC29A2, SCN2B, KLF9, ECI2, PSMB10, DNAI2, ENO2,
TSLIG1, PFN4, ELOC, C2CD3, QPCT, OTUD6B, PTHLH, IER2, KDSR, FRZB, ARMC1, PSAT1, BTG1, RSPO1, COL6A1, RPL3, CSDE1, SLC41A3, DYM, ITPKA, THEM4, TIMM8A, AEN, SEC23B, COX6A2,
PSIP1, TXNDC17, ECHDC2, TSPAN2, RAB6A, STEEP1, FCGR2A, EYA3, IPCEF1, PNPO, RNF19B, CXCL12, TSPAN18, CPOX, KCTD6, CDV3, NAPG, NEFM, PGM2, HSD17B8, AFG3L2, TAP1, FAM185A, GPAA1, RMND5A,
RELL2, MAN1A1, KCNK2, FKBP10, KIF5B, UBE2W, GRK2, WNT7A, PHGDH, HIBADH, ARFGEF3, PPP2R2A, LAMC2, RASGRF1, CLIC4, EPS15, CEBPB, ABHD10, PTS, PAQR8, NEFL, CARS1, TXLNG, BAHD1, CYP7B1,
AMACR, YWHAE, FAM171A1, PDE12, ALG1, FYB1, TRIM66, GNE, ZIC5, SLC43A2, TRIB3, ALDH3A2, EHMT1, DVL3, LHX6, POLD4, MIPEP, SAMD9L, ITSN1, PIGL, HEMK1, GTF3C3, CNPY2, RLN2, DCPH1,
MCF2, VAC14, EXT1, CERK, OMG, CDC20B, RBFOX3, MRPL13, TCEA1, BTG3, CSTPP1, SYT13, SPACDR, LRP11, TPRN, G6PC3, ENTPD3, ITM2C, PAQR7, FUCA2, LINC02210-CRHR1, CALB2, PHACTR2, ACOT2, GGACT,
PLTP, AHCYL1, DCAKD, CRPPA, DGKB, FECH, ATG10, PYGL, CDK8, NPM1, KHK, NCOA7, RASA3, ARID2, TAF9B, NME1-NME2, FKBP14, PTK2B, UGP2, LGALS1, HERPUD2, RRAS2, PLD3, RRP12, CLIC1,
TEX261, TFCP2L1, ACLY, CHN1, NAPEPLD, PARP6, PID1, RNASET2, PSTPIP1, TBCEL, NME2, RET, PAQR3, PEF1, SPRED1, HIPK4, MYORG, SLC6A7, SLC18B1, HMGCS1, RENBP, OGG1, ZNF367, WARS1, NUDT18,
SHISA4, SLCO1C1, TTPAL, DUSP4, YIF1A, FGF10, TRAPPC2, RNF113A, ARID5A, PYGB, UBE2E1, RPA3, LAP3, NAGA, POMT2, NGDN, RXFP3, INF2, CRY1, DLC1, NKAPD1, CDC37L1, ADAMTS2, TRNT1, SNAPC3,
KCNT2, FAF2, MMP9, TASP1, PRUNE2, ST8SIA5, DPP9, CORO6, RIOK2, STX18, MMP15, SYT10, KRTCAP2, GAD1, NDUFA12, USP13, RPGRIP1, MBNL2, PIERCE1, CNTNAP1, CDC23, MED27, SHC3, CREG1, PMAIP1,
SESN2, PCCA, ASRGL1, IDH2, TSLIG3B, EEF1E1, HERPUD1, NUPR1, MICU3, ASNS, LRRC59, SLC6A9, PPP3R1, EPHA10, HTRA2, TRMT61A, PYCR1, TSPAN17, TENT2, FOSB, TSEN2, HACD1, CR2, PCSK2, SLC16A9,
MARK3, SYNJ2, SLC7A5, CAP2, SLC39A11, GTF2B, ALDH1L2, NAGK, SLC9A9, AAGAB, DACH2, NUDT17, CRHR1, GATAD2A, DNAJC15, RFTN1, HTATIP2, TFDP1, VDAC3, LEPROTL1, RAMP2, ARX, ADAMTS18, CDK7, DHRS13,
TRAM1L1, DNAJA2, SEPTIN7, USF2, PRDX6, PDLIM5, SELENOM, SGTB, ELAC2, SLC52A2, XIAP, ALG11, CACNA2D3, CEBPA

Study: PMC9528985
